Organism: Mus musculus
Source: miEAA, NPInter mature

microRNAs (2):
mmu-miR-1224-5p, mmu-miR-542-3p

microRNA set: NONMMUG008620
